Relations of Homo sapiens ARHGAP31 in curated interaction databases, through Pathway Commons

ARHGAP31 interacts with ARF1 (IntAct/BioGRID) [PMID 32203420]; ARF4 (IntAct/BioGRID) [PMID 32203420]; ARHGEF10 (BioGRID) [PMID 32203420]; ARL1 (IntAct/BioGRID) [PMID 32203420]; ATP5F1C (IntAct/BioGRID) [PMID 32203420]; BOLA2 (BioGRID) [PMID 32203420]; BOLA2B (BioGRID) [PMID 32203420]; CDC42 (BioGRID/HPRD) [PMID 9786927, 32203420]; CFL1 (BioGRID) [PMID 32203420]; CHCHD2 (BioGRID) [PMID 32203420]; CSTB (IntAct/BioGRID) [PMID 32203420]; CYLD (BioGRID) [PMID 27591049]; DHRS7B (IntAct/BioGRID) [PMID 32203420]; HACD3 (BioGRID) [PMID 32203420]; HMGB1 (BioGRID) [PMID 32203420]; ITSN1 (IntAct/BioGRID/HPRD) [PMID 11744688, 18539136]; KRAS (BioGRID) [PMID 30639242, 34079125]; LIMD1 (IntAct/BioGRID) [PMID 32203420]; MRPL10 (IntAct/BioGRID) [PMID 32203420]; MRPS17 (BioGRID) [PMID 32203420]; MSI1 (IntAct/BioGRID) [PMID 32203420]; NEURL4 (IntAct) [PMID 29426014]; NME2 (BioGRID) [PMID 32203420]; NUP93 (BioGRID) [PMID 32203420]; PCNA (IntAct/BioGRID) [PMID 32203420].
ARHGAP31 interacts with PPIF (IntAct/BioGRID) [PMID 32203420]; PPP2CA (BioGRID) [PMID 32203420]; PRDX2 (IntAct/BioGRID) [PMID 32203420]; PRDX3 (IntAct/BioGRID) [PMID 32203420]; PRDX5 (BioGRID) [PMID 32203420]; RAC1 (IntAct/BioGRID/HPRD) [PMID 9786927, 20936779, 31871319, 32203420]; RHOA (BioGRID) [PMID 32203420]; RIF1 (BioGRID) [PMID 32203420]; SF3B5 (BioGRID) [PMID 32203420]; SLC25A22 (IntAct/BioGRID) [PMID 32203420]; SMURF1 (BIND/HPRD) [PMID 15761153]; SNRPF (BioGRID) [PMID 32203420]; TGFBR1 (BIND/HPRD) [PMID 15761153]; TIMM23 (IntAct/BioGRID) [PMID 32203420]; TLN1 (IntAct/BioGRID) [PMID 32203420, 35044719]; TMEM263 (BioGRID) [PMID 32203420]; TRIM37 (BioGRID) [PMID 32908313]; TUBB4A (IntAct/BioGRID) [PMID 32203420]; VIRMA (BioGRID) [PMID 29507755]; XPO1 (BioGRID) [PMID 32203420]; ZYX (BioGRID) [PMID 34079125].